CVT vesicle
Homo sapiens, Enrichr library Jensen COMPARTMENTS

Set type: proteins located in a subcellular compartment
Resource: http://compartments.jensenlab.org/

Genes (19):
ATG12, ATG5, ATG7, CCZ1, CCZ1B, CYTH1, GABARAPL1, GABARAPL2, NSF, PREB, SEC13, SEC24B, TRAPPC8, VPS45, VPS52, VPS53, VTI1B, WIPI1, WIPI2
